Organism: Xenopus tropicalis
Source: Gene Ontology annotations
Aspect: biological process
Evidence codes: IBA biological aspect of ancestor; ISS sequence or structural similarity

Genes annotated directly (3):
- otor (otoraplin): involved in, IBA
- sox5 (SRY-box 5): acts upstream of or within, ISS
- sox6 (SRY-box 6): acts upstream of or within, ISS

GO term: cartilage condensation
The condensation of mesenchymal cells that have been committed to differentiate into chondrocytes.
Identifier: GO:0001502
Parent terms: is a cell aggregation; part of skeletal system morphogenesis; part of cartilage development
